microRNA set: GACAGAC
Species: Rattus norvegicus
Database: miEAA, miRBase Seed family mature

microRNAs (1):
- rno-miR-3559-5p
